Organism: Candida tropicalis MYA-3404
Source: Gene Ontology annotations
Aspect: biological process
Evidence codes: IEA electronic annotation

Genes annotated directly: acts upstream of or within, IEA (8):
INP51, CTRG_02963, CTRG_05775, CTRG_06238, PIKA, CTRG_05289, VPS34, STT4

GO term: phosphatidylinositol phosphate biosynthetic process
The chemical reactions and pathways resulting in the formation of phosphatidylinositol phosphate.
Identifier: GO:0046854
Synonyms: phosphatidylinositol phosphate biosynthesis; PIP biosynthesis; PtdInsP biosynthesis
Parent terms: is a glycerophospholipid biosynthetic process
